# regulation of response to food

Organism: Bos taurus
Source: Gene Ontology annotations
Aspect: biological process
Evidence codes: ISS sequence or structural similarity

Any process that modulates the frequency, rate or extent of a response to a food stimulus.

Genes annotated directly (2):
- PRKCG (protein kinase C gamma): involved in, ISS
- GHRL (ghrelin and obestatin prepropeptide): involved in, ISS

Further genes annotated to more specific terms (14):
- NPY (neuropeptide Y)
- BBS4 (Bardet-Biedl syndrome 4)
- GDF15 (growth differentiation factor 15)
- NENF (neudesin neurotrophic factor)
- MC4R (melanocortin 4 receptor)
- LEP (leptin)
- SPX (spexin hormone)
- AGRP (agouti related neuropeptide)
- CARTPT (CART prepropeptide)
- INS (insulin)
- GFRAL (GDNF family receptor alpha like)
- MKKS (MKKS centrosomal shuttling protein)
- OR4M1 (olfactory receptor family 4 subfamily M member 1)
- BBS2 (Bardet-Biedl syndrome 2)

Identifier: GO:0032095
Parent terms: is a regulation of response to nutrient levels
Regulates: regulates response to food
Child terms with annotated genes: negative regulation of response to food (11); positive regulation of response to food (4)
